Set: Lhx5
Species: Homo sapiens
Database: Harmonizome dataset MotifMap Predicted Transcription Factor Targets
Description: LIM homeobox 5. This gene encodes a protein belonging to a large protein family, members of which carry the LIM domain, a unique cysteine-rich zinc-binding domain. The encoded protein may function as a transcriptional regulator and be involved in the control of differentiation and development of the forebrain. In mice, this protein is essential for the regulation of precursor cell proliferation and the control of neuronal differentiation and migration during hippocampal development. This protein is involved in learning and motor functions in adult mice. [provided by RefSeq, Jul 2008] (NCBI Entrez Gene Database, 64211)
Set type: transcription factor
Association: target gene-transcription factor associations predicted using known transcription factor binding site motifs
Measurement: association by computational motif search

Genes (13):
ADGRL2, BEND4, GTPBP1, IRX6, LMO3, LOC729950, MIR1915, SYT1, SYT16, TFAP2A, THTPA, ZBTB20, ZNF521
